Phenotype: abnormal enteric neural crest cell migration
Species: Mus musculus
Database: Mouse Genome Informatics, Mammalian Phenotype annotations of single-gene genotypes
Description: any anomaly in the migratory path or behavior of the neural crest cells (NCCs) that arise predominantly from the vagal (neck) region of the neural tube (vagal neural crest), adjacent to somites 1-7, and migrate rostro-caudally along the gastrointestinal tract to form two ganglionated plexuses of neurons and glial cells that comprise the enteric nervous system (ENS); a smaller proportion of ENCCs come from the sacral neural crest, caudal to somite 28, and migrate caudo-rostrally to colonize the distal gut; NCCs are termed enteric neural crest-derived cells upon entering the foregut at E9-9.5 in mice (after 4 weeks gestation in humans) and the colonization process is complete by E15.5 (after 7 weeks gestation in humans)
Identifier: MP:0013006
Synonyms: abnormal ENCC migration; abnormal ENCDC migration; abnormal enteric neural crest-derived cell migration
Parent terms: is a abnormal neural crest cell migration

Genes whose perturbation gives this phenotype (3):
- Sox10 (SRY (sex determining region Y)-box 10): Sox10<tm3(Sox8)Weg>/Sox10<tm3(Sox8)Weg> PMID:16790476
- Phox2b (paired-like homeobox 2b): Phox2b<tm1.1Heno>/Phox2b<+> PMID:22922260; Phox2b<tm2.1Heno>/Phox2b<+> PMID:22922260
- Ret (ret proto-oncogene): Ret<tm1Cos>/Ret<tm1Cos> PMID:8565847; Ret<tm2(RET)Vpa>/Ret<tm2(RET)Vpa> PMID:11562352; Ret<tm3Cos>/Ret<tm3Cos> PMID:17050626; 3 more
